negative regulation of viral-induced cytoplasmic pattern recognition receptor signaling pathway
Homo sapiens, miEAA, miRPathDB GO Biological process mature

microRNAs (2):
- hsa-miR-3690
- hsa-miR-4254
